# bladder neoplasm; urinary bladder neoplasms

Organism: Homo sapiens
Source: Harmonizome dataset GAD Gene-Disease Associations
Set type: disease
Association: gene-disease associations curated from genetic association studies
Measurement: genetic association by data aggregation from genome-wide association and other genetic association studies

disease cluster belonging to disease group cancer (Genetic Association Database)

Genes (9):
GSTM1, GSTP1, GSTT1, MTHFR, NAT1, NAT2, NQO1, TNF, TP53
